Relations of Homo sapiens ERMARD in curated interaction databases, through Pathway Commons

ERMARD interacts with HNRNPL (BioGRID) [PMID 28611215].